Organism: Canis lupus familiaris
Source: Gene Ontology annotations
Aspect: molecular function
Evidence codes: IBA biological aspect of ancestor; IEA electronic annotation

Genes annotated directly (2):
- MTHFD1 (methylenetetrahydrofolate dehydrogenase, cyclohydrolase and formyltetrahydrofolate synthetase 1): enables, IEA
- MTHFD1L (methylenetetrahydrofolate dehydrogenase (NADP+ dependent) 1 like): enables, IEA; IBA

GO term: formate-tetrahydrofolate ligase activity
Catalysis of the reaction: ATP + formate + tetrahydrofolate = ADP + phosphate + 10-formyltetrahydrofolate.
Identifier: GO:0004329
Synonyms: 10-formyl-THF synthetase activity
Parent terms: is a ligase activity, forming carbon-nitrogen bonds
